Organism: Canis lupus familiaris
Source: Gene Ontology annotations
Aspect: cellular component
Evidence codes: IEA electronic annotation

Genes annotated directly (1):
- RAB6A (RAB6A, member RAS oncogene family): located in, IEA

GO term: endosome to plasma membrane transport vesicle
A transport vesicle that mediates transport from the endosome to the plasma membrane, and fuses with the plasma membrane to deliver lipids and membrane proteins to the plasma membrane and to release various cargo molecules, such as proteins or hormones, by exocytosis.
Identifier: GO:0070381
Synonyms: endosome to plasma membrane constitutive secretory pathway transport vesicle; endosome-plasma membrane transport vesicle
Parent terms: is a exocytic vesicle
